Corynebacterium efficiens YS-314: curated Gene Ontology annotations
Source: UniProt-GOA
Evidence codes: ISS sequence or structural similarity

cytoplasm (cellular component, GO:0005737)
- gdh (NADP-specific glutamate dehydrogenase): located in, ISS

plasma membrane (cellular component, GO:0005886)
- gluD (Glutamate transport system permease protein GluD): located in, ISS
- gluC (Glutamate transport system permease protein GluC): located in, ISS
- gluA (Glutamate transport ATP-binding protein GluA): located in, ISS
- lysE (Lysine exporter LysE): located in, ISS

2-methylisocitrate dehydratase activity (molecular function, GO:0047456)
- acn (Aconitate hydratase A): enables, ISS

4 iron, 4 sulfur cluster binding (molecular function, GO:0051539)
- acn: enables, ISS

ATPase-coupled L-glutamate tranmembrane transporter activity (molecular function, GO:0102013)
- gluA: enables, ISS

ATPase-coupled polar amino acid-transporter activity (molecular function, GO:0015426)
- gluA: enables, ISS

DNA binding (molecular function, GO:0003677)
- acnR (HTH-type transcriptional repressor AcnR): enables, ISS

L-glutamate dehydrogenase (NADP+) activity (molecular function, GO:0004354)
- gdh: enables, ISS

NAD+ binding (molecular function, GO:0070403)
- aroE (Quinate/shikimate dehydrogenase (NAD(+))): enables, ISS

aconitate hydratase activity (molecular function, GO:0003994)
- acn: enables, ISS

glycerol kinase activity (molecular function, GO:0004370)
- glpK (Glycerol kinase): enables, ISS

glycine-tRNA ligase activity (molecular function, GO:0004820)
- glyQS (Glycine--tRNA ligase): enables, ISS

isocitrate dehydrogenase (NADP+) activity (molecular function, GO:0004450)
- icd (Isocitrate dehydrogenase [NADP]): enables, ISS

isocitrate lyase activity (molecular function, GO:0004451)
- aceA (Isocitrate lyase): enables, ISS

mRNA 3'-UTR binding (molecular function, GO:0003730)
- acn: enables, ISS

mRNA binding (molecular function, GO:0003729)
- acn: enables, ISS

magnesium ion binding (molecular function, GO:0000287)
- acnR: enables, ISS

protein dimerization activity (molecular function, GO:0046983)
- glyQS: enables, ISS

quinate 3-dehydrogenase (NAD+) activity (molecular function, GO:0030266)
- aroE: enables, ISS

quinol-cytochrome-c reductase activity (molecular function, GO:0008121)
- qcrB (Cytochrome bc1 complex cytochrome b subunit): enables, ISS
- qcrC (Cytochrome bc1 complex cytochrome c subunit): enables, ISS

shikimate 3-dehydrogenase (NAD+) activity (molecular function, GO:0052734)
- aroE: enables, ISS

L-glutamate biosynthetic process (biological process, GO:0097054)
- gdh: involved in, ISS

chorismate biosynthetic process (biological process, GO:0009423)
- aroE: involved in, ISS

glycerol metabolic process (biological process, GO:0006071)
- glpK: involved in, ISS

propionate catabolic process (biological process, GO:0019543)
- acn: involved in, ISS

regulation of DNA-templated transcription (biological process, GO:0006355)
- ripA (HTH-type transcriptional regulator RipA): involved in, ISS
- acnR: involved in, ISS

shikimate metabolic process (biological process, GO:0019632)
- aroE: involved in, ISS

tricarboxylic acid cycle (biological process, GO:0006099)
- acn: involved in, ISS
